PMC2731733__F5
Homo sapiens, Harmonizome dataset PFOCR Pathway Figure Associations 2023

Cytoskeletal Remodeling: FAK Signaling pathway is enriched for HeLa and TOV edge hits using PIPA but not node hits using HGA enrichment (Pathway Figure Optical Character Recognition, )

Study: PMC2731733
Link: https://pfocr.wikipathways.org/figures/PMC2731733__F5.html
Set type: pathway

Genes (7):
CAT CDC42 FARP2 GSK3B HRAS SHE TRAF3
